Organism: Caenorhabditis elegans
Source: WormEnrichr library Anatomic Associations WormBase 2018
Set type: genes associated with an anatomical structure

Genes (30):
ace-3, ace-4, acr-15, ceh-17, ceh-24, cho-1, cog-1, dop-2, dop-3, efn-2, goa-1, grk-2, hlh-16, lgc-58, lim-4, pdf-1, rig-6, ser-2, ser-3, ser-6, sro-1, sup-9, syg-1, unc-103, unc-17,
unc-47, unc-7, unc-9, unc-93, vab-8

Gene set: SIA(WBbt:0005361)
